Organism: Homo sapiens
Source: DisGeNET, all sources
Class: Disease or Syndrome

Score 0.3 or more (1):
- DCTN4 (dynactin subunit 4)

Score 0.1 to 0.3 (1):
CRP

Score below 0.1, mostly text-mined (14):
CFTR, ELANE, IMPA1, MIF, PRTN3, RAC2, SLC9A3, SLPI, TNF, VIM, BRAP, TNFSF13B, SMOX, FLG2

Disease: Pseudomonas Infections
UMLS: C0033817
